Organism: Homo sapiens
Source: singleCellBase
Tissue: Ependymoma

Markers, PMID 32663469 (3):
APOD, PDGFRA, OLIG1

Markers, PMID 32663469 (3):
- MBP (myelin basic protein)
- MOG (myelin oligodendrocyte glycoprotein)
- PLP1 (proteolipid protein 1)

Cell type: Oligodendrocytes, Ependymoma
Subtypes: Oligodendroglial precursors
Papers: Single-Cell RNA-Seq Reveals Cellular Hierarchies and Impaired Developmental Trajectories in Pediatric Ependymoma
